Bardet-Biedl syndrome 12
Mus musculus, Alliance of Genome Resources disease annotations

A Bardet-Biedl syndrome that has material basis in homozygous or compound heterozygous mutation in the BBS12 gene on chromosome 4q27.

Identifier: DOID:0110134
Synonyms: Bardet-Biedl syndrome type 12; BBS12; BBS12-related ciliopathy; BBS12-related condition
Parent terms: is a Bardet-Biedl syndrome
Evidence codes: IEA electronic annotation

Associated genes (1):
- Bbs12 (Bardet-Biedl syndrome 12): implicated via orthology, IEA based on BBS12 (Hsa)
